Organism: Rattus norvegicus
Source: Rat Genome Database disease ontology annotations
Evidence codes: ISO sequence orthology

Genes annotated directly (1):
- Prkar1b (protein kinase cAMP-dependent type I regulatory subunit beta): ISO from OMIM; ISO from ClinVar PMID:25741868

Disease: MARBACH-SCHAAF NEURODEVELOPMENTAL SYNDROME
This disease is characterized by global developmental delay with speech delay and behavioral abnormalities, including autism spectrum disorder and ADHD. Affected individuals also show movement disorders, such as dyspraxia and apraxia.
Identifier: DOID:9003241
Synonyms: MASNS; PRKAR1B-related condition
Parent terms: is a Neurodevelopmental Disorders
